microRNA set: NAD biosynthesis via nicotinamide riboside salvage pathway (GO:0034356)
Species: Homo sapiens
Database: miEAA, GO Annotations indirect mature

microRNAs (164):
hsa-miR-3156-5p, hsa-miR-511-5p, hsa-miR-520c-3p, hsa-miR-124-3p, hsa-miR-4698, hsa-miR-17-5p, hsa-miR-181a-5p, hsa-miR-3151-3p, hsa-miR-155-5p, hsa-miR-335-5p, hsa-miR-512-3p, hsa-miR-520a-3p, hsa-miR-6842-3p, hsa-miR-4486, hsa-let-7c-5p, hsa-miR-4719, hsa-miR-520d-3p, hsa-miR-4684-5p, hsa-miR-4635, hsa-miR-302d-3p, hsa-miR-6830-3p, hsa-miR-202-3p, hsa-miR-6827-3p, hsa-miR-526b-3p, hsa-miR-633,
hsa-miR-3675-3p, hsa-miR-3646, hsa-miR-6849-3p, hsa-miR-4323, hsa-miR-7107-5p, hsa-miR-506-3p, hsa-miR-4271, hsa-miR-519d-3p, hsa-miR-6835-3p, hsa-miR-340-3p, hsa-miR-4438, hsa-miR-2681-3p, hsa-miR-576-3p, hsa-miR-6784-5p, hsa-miR-590-3p, hsa-let-7f-5p, hsa-miR-3662, hsa-miR-1224-3p, hsa-miR-33a-3p, hsa-let-7i-5p, hsa-miR-8061, hsa-miR-6506-5p, hsa-miR-4433a-3p, hsa-miR-302a-3p, hsa-miR-1228-3p,
hsa-miR-6086, hsa-miR-200b-5p, hsa-miR-2053, hsa-miR-4668-3p, hsa-miR-132-3p, hsa-miR-619-5p, hsa-miR-5589-5p, hsa-miR-4731-5p, hsa-miR-640, hsa-miR-7151-3p, hsa-miR-183-3p, hsa-miR-32-3p, hsa-miR-372-3p, hsa-miR-4458, hsa-miR-4777-3p, hsa-miR-3178, hsa-miR-570-3p, hsa-miR-6500-3p, hsa-miR-6507-3p, hsa-miR-4742-5p, hsa-miR-1234-3p, hsa-miR-2276-5p, hsa-miR-3714, hsa-miR-520b-3p, hsa-miR-4305,
hsa-miR-642a-5p, hsa-miR-520e-3p, hsa-miR-5089-5p, hsa-miR-20b-5p, hsa-miR-4293, hsa-miR-3943, hsa-miR-6780b-5p, hsa-let-7a-5p, hsa-miR-6775-5p, hsa-miR-4662a-5p, hsa-miR-3120-5p, hsa-miR-4760-5p, hsa-miR-193b-3p, hsa-miR-106a-5p, hsa-miR-421, hsa-miR-4430, hsa-miR-6771-3p, hsa-miR-520h, hsa-miR-2110, hsa-miR-6778-3p, hsa-miR-6888-3p, hsa-miR-4452, hsa-miR-6892-3p, hsa-miR-4287, hsa-let-7d-5p,
hsa-miR-569, hsa-miR-223-3p, hsa-miR-4685-3p, hsa-let-7b-5p, hsa-let-7e-5p, hsa-miR-4508, hsa-miR-106b-5p, hsa-miR-373-3p, hsa-miR-3910, hsa-miR-26a-5p, hsa-miR-6867-3p, hsa-miR-192-5p, hsa-miR-647, hsa-miR-16-5p, hsa-miR-7977, hsa-miR-627-3p, hsa-miR-4422, hsa-let-7g-5p, hsa-miR-302e, hsa-miR-302c-3p, hsa-miR-4500, hsa-miR-200a-5p, hsa-miR-520g-3p, hsa-miR-26b-5p, hsa-miR-98-5p,
hsa-miR-24-3p, hsa-miR-215-5p, hsa-miR-21-5p, hsa-miR-488-3p, hsa-miR-6765-5p, hsa-miR-4786-5p, hsa-miR-383-3p, hsa-miR-4725-3p, hsa-miR-5090, hsa-miR-6845-3p, hsa-miR-605-5p, hsa-miR-5582-5p, hsa-miR-3652, hsa-miR-1304-5p, hsa-miR-4307, hsa-miR-8485, hsa-miR-186-3p, hsa-miR-3614-5p, hsa-miR-6504-3p, hsa-miR-7113-3p, hsa-miR-4469, hsa-miR-4803, hsa-miR-491-3p, hsa-miR-2355-5p, hsa-miR-4284,
hsa-miR-218-5p, hsa-miR-377-5p, hsa-miR-20a-5p, hsa-miR-6769a-3p, hsa-miR-4768-3p, hsa-miR-496, hsa-miR-342-3p, hsa-miR-302b-3p, hsa-miR-4505, hsa-miR-93-5p, hsa-miR-5787, hsa-miR-150-5p, hsa-miR-548c-3p, hsa-miR-34a-5p
